Set: SRCR
Species: Homo sapiens
Database: Enrichr library Pfam Domains 2019
Set type: genes whose proteins contain a domain or belong to a family
Resource: https://pfam.xfam.org/

Genes (18):
CD163 CFI CD5 HHIPL1 SSC4D CD6 DMBT1 LOXL4 LOXL2 CD163L1 SCARA5 MARCO LOXL3 CD5L MSR1 PRSS12 SSC5D LGALS3BP
